Organism: Saccharomyces cerevisiae S288C
Source: Gene Ontology annotations
Aspect: biological process
Evidence codes: IBA biological aspect of ancestor; IMP mutant phenotype

Genes annotated directly (2):
- SEC18 (AAA family ATPase SEC18): involved in, IMP PMID:10637300; IMP PMID:2071670
- GOS1 (Gos1p): involved in, IBA

GO term: inter-Golgi cisterna vesicle-mediated transport
The directed movement of substances from one Golgi cisterna to another, mediated by small transport vesicles.
Identifier: GO:0048219
Synonyms: inter-Golgi cisterna transport
Parent terms: is a intra-Golgi vesicle-mediated transport
